# regulation of circadian sleep/wake cycle

Organism: Sus scrofa
Source: Gene Ontology annotations
Aspect: biological process
Evidence codes: IEA electronic annotation

Any process that modulates the frequency, rate or extent of the circadian sleep/wake cycle.

Genes annotated directly (1):
- NR1D1 (nuclear receptor subfamily 1 group D member 1): involved in, IEA

Further genes annotated to more specific terms (6):
ADRB1, FXR1, GHRL, HCRTR2, NLGN1, PTGDS

Identifier: GO:0042749
Parent terms: is a regulation of circadian rhythm; is a regulation of behavior
Regulates: regulates circadian sleep/wake cycle
Child terms with annotated genes: regulation of circadian sleep/wake cycle, wakefulness (2); regulation of circadian sleep/wake cycle, sleep (4)
